# menopause

Organism: Homo sapiens
Source: Harmonizome dataset GeneRIF Biological Term Annotations
Set type: biological term
Association: gene-biological term associations from literature-supported statements describing functions of genes
Measurement: association by literature curation

The last menstrual period. Permanent cessation of menses (MENSTRUATION) is usually defined after 6 to 12 months of AMENORRHEA in a woman over 45 years of age. In the United States, menopause generally occurs in women between 48 and 55 years of age. (Experimental Factor Ontology, EFO_0003922)

Genes (58):
ADIPOQ, AGTR2, ALOX12, AMH, AMHR2, APOA5, APOE, BMP15, BRCA1, BRCA2, CCL2, CETP, CLOCK, CRTC2, CXCL8, CYP17A1, CYP19A1, CYP1B1, DAZL, DFFA, ERBB2, ESR1, ESR2, FGFR2, FHIT,
FMR1, FSHR, GH1, GHRL, GNB3, HDC, HSD11B1, IGF1, IGFBP3, IL6, KISS1, KRT7, LEP, MCM8, MSH6, MT1E, MTHFR, NOS3, NPY, NRIP1, NRXN3, PPARD, PPARGC1A, PRL, PTEN,
RBP4, RETN, SHBG, TNF, TNFRSF11A, TNFSF11, TP53, TP63
